# WRNIP1

Organism: Homo sapiens
Source: Enrichr library Transcription Factor PPIs
Set type: proteins that physically interact with the named protein or belong to its complex

Genes (26):
- OSBPL10 (oxysterol binding protein like 10)
- ELP2 (elongator acetyltransferase complex subunit 2)
- RIGI (RNA sensor RIG-I)
- USP11 (ubiquitin specific peptidase 11)
- WRN (WRN RecQ like helicase)
- EPAS1 (endothelial PAS domain protein 1)
- GSK3B (glycogen synthase kinase 3 beta)
- ELP3 (elongator acetyltransferase complex subunit 3)
- SUMO2 (small ubiquitin like modifier 2)
- ABL1 (ABL proto-oncogene 1, non-receptor tyrosine kinase)
- POLD3 (DNA polymerase delta 3, accessory subunit)
- CDK1 (cyclin dependent kinase 1)
- SMAD2 (SMAD family member 2)
- USP25 (ubiquitin specific peptidase 25)
- TRIM28 (tripartite motif containing 28)
- SRSF4 (serine and arginine rich splicing factor 4)
- POLD4 (DNA polymerase delta 4, accessory subunit)
- POLD1 (DNA polymerase delta 1, catalytic subunit)
- VCP (valosin containing protein)
- CEP43 (centrosomal protein 43)
- POLD2 (DNA polymerase delta 2, accessory subunit)
- UBC (ubiquitin C)
- NUP107 (nucleoporin 107)
- BLM (BLM RecQ like helicase)
- PIN1 (peptidylprolyl cis/trans isomerase, NIMA-interacting 1)
- TOLLIP (toll interacting protein)
